# Asphyxia

Organism: Homo sapiens
Source: Harmonizome dataset DisGeNET Gene-Disease Associations
Set type: disease
Association: gene-disease associations curated from genetic association studies
Measurement: genetic association by data aggregation from genome-wide association and other genetic association studies

Genes (57):
ADM APC AVP B2M BBS10 BIN1 BRAF CAT CDK13 CDKL5 COL1A1 DNM2 DYNC2H1 DYNC2LI1 DYNLT2B ENO2 EPO ERCC2 ERCC3 FBN1 FGF2 FLT1 GFAP HTRA2 IFT140
IFT80 IGF2 IL6 KDR KISS1 LCN2 MAP2 MTMR14 MYF6 NEFL NEK1 PDIA3 POLR1C PSEN1 PSEN2 PTGS2 RNF168 RUNX3 RYR1 SHPK SLC6A3 SMARCAD1 SOD1 SOD2 TH
TMEM256 TSLIG3C TTC21B UCHL1 VEGFA WDR35 XRCC1

Link: https://www.disgenet.org/browser/0/1/0/C1970005
